nemaline myopathy 8
Rattus norvegicus, Rat Genome Database disease ontology annotations

A nemaline myopathy characterized by fetal akinesia or hypokinesia, followed by contractures, fractures, respiratory failure, and swallowing difficulties apparent at birth that has material basis in homozygous or compound heterozygous mutation in the KLHL40 gene on chromosome 3p22.

Identifier: DOID:0110930
Synonyms: NEM8; nemaline myopathy 8, autosomal recessive
Parent terms: is a autosomal recessive disease; is a nemaline myopathy
Evidence codes: ISO sequence orthology; ISS sequence or structural similarity

Genes annotated directly (1):
- Klhl40 (kelch-like family member 40): ISO from OMIM; ISO from ClinVar PMID:16199547; ISS from MouseDO
